TG(20:4(8Z,11Z,14Z,17Z)/18:2(9Z,12Z)/22:6(4Z,7Z,10Z,13Z,16Z,19Z))
Homo sapiens, Harmonizome dataset HMDB Metabolites of Enzymes

Link: http://www.hmdb.ca/metabolites/HMDB55614
Set type: metabolite
Association: protein-metabolite associations by manual literature curation
Measurement: association by literature curation

Genes (34):
- PNLIPRP1 (pancreatic lipase related protein 1)
- PNLIP (pancreatic lipase)
- CPT1A (carnitine palmitoyltransferase 1A)
- P4HB (prolyl 4-hydroxylase subunit beta)
- APOB (apolipoprotein B)
- PNPLA4 (patatin like domain 4, phospholipase and triacylglycerol lipase)
- DGAT1 (diacylglycerol O-acyltransferase 1)
- MOGAT1 (monoacylglycerol O-acyltransferase 1)
- PNPLA3 (patatin like domain 3, 1-acylglycerol-3-phosphate O-acyltransferase)
- APOA4 (apolipoprotein A4)
- LIPG (lipase G, endothelial type)
- LIPA (lipase A, lysosomal acid type)
- CD36 (CD36 molecule (CD36 blood group))
- LIPC (lipase C, hepatic type)
- PLB1 (phospholipase B1)
- CPT2 (carnitine palmitoyltransferase 2)
- LIPF (lipase F, gastric type)
- MGLL (monoglyceride lipase)
- MTTP (microsomal triglyceride transfer protein)
- APOA5 (apolipoprotein A5)
- PNLIPRP2 (pancreatic lipase related protein 2 (gene/pseudogene))
- SLC27A1 (solute carrier family 27 member 1)
- DGAT2 (diacylglycerol O-acyltransferase 2)
- CES1 (carboxylesterase 1)
- CEL (carboxyl ester lipase)
- APOA1 (apolipoprotein A1)
- APOC3 (apolipoprotein C3)
- APOE (apolipoprotein E)
- MOGAT3 (monoacylglycerol O-acyltransferase 3)
- MOGAT2 (monoacylglycerol O-acyltransferase 2)
- CETP (cholesteryl ester transfer protein)
- LPL (lipoprotein lipase)
- LIPE (lipase E, hormone sensitive type)
- CPT1B (carnitine palmitoyltransferase 1B)
